Organism: Rattus norvegicus
Source: miRDB v6.0
Method: targets predicted by MirTarget, scored from 50 to 100; a score above 80 is most likely real

Predicted targets, score 80 to 90 (1):
Thbd

Predicted targets, score 90 to 100 (1):
- Adamts9 (ADAM metallopeptidase with thrombospondin type 1 motif, 9)

microRNA: rno-miR-340-3p
